GO term: Tat protein binding
Species: Mus musculus
Database: Gene Ontology annotations
Description: Binding to Tat, a viral transactivating regulatory protein from the human immunodeficiency virus, or the equivalent protein from another virus.
Identifier: GO:0030957
Parent terms: is a RNA polymerase II-specific DNA-binding transcription factor binding
Aspect: molecular function
Evidence codes: IEA electronic annotation; ISO sequence orthology; ISS sequence or structural similarity

Genes annotated directly (1):
- Mdfic (MyoD family inhibitor domain containing): enables, ISS; IEA; ISO

Genes annotated directly: enables, IEA; ISO (8):
Ctdp1 Actb Dll1 Smarcb1 Dnaja1 Gabarapl1 Smarca4 Npm1
